lipoprotein particle receptor binding
Bos taurus, Gene Ontology annotations

Binding to a lipoprotein particle receptor.

Identifier: GO:0070325
Parent terms: is a signaling receptor binding
Child terms with annotated genes: low-density lipoprotein particle receptor binding (13); very-low-density lipoprotein particle receptor binding (3); high-density lipoprotein particle receptor binding (3)
Aspect: molecular function
Evidence codes: IEA electronic annotation

Genes annotated directly (2):
- APOA5 (apolipoprotein A5): enables, IEA
- RELN (reelin): enables, IEA

Further genes annotated to more specific terms (15):
- ANKRA2 (ankyrin repeat family A member 2)
- LANCL1 (LanC like glutathione S-transferase 1)
- APOB (apolipoprotein B)
- DKK1 (dickkopf WNT signaling pathway inhibitor 1)
- SNX17 (sorting nexin 17)
- PICALM (phosphatidylinositol binding clathrin assembly protein)
- APOC3 (apolipoprotein C3)
- APOA1 (apolipoprotein A1)
- APOE (apolipoprotein E)
- LRPAP1 (LDL receptor related protein associated protein 1)
- APOA2 (apolipoprotein A2)
- SACS (sacsin molecular chaperone)
- MESD (mesoderm development LRP chaperone)
- HSP90B1 (heat shock protein 90 beta family member 1)
- DNAJA1 (DnaJ heat shock protein family (Hsp40) member A1)
